positive regulation of steroid biosynthetic process
Homo sapiens, miEAA, miRPathDB GO Biological process mature

microRNAs (1):
hsa-miR-130a-3p
